Gene list: PMC10218387__F3
Species: Homo sapiens
Database: Harmonizome dataset PFOCR Pathway Figure Associations 2024
Description: Major pathways of carbon and energy metabolism in M382 (Pathway Figure Optical Character Recognition, )
Study: PMC10218387
Link: https://pfocr.wikipathways.org/figures/PMC10218387__F3.html
Set type: pathway
Association: protein-pathway associations extracted from figures in published literature
Measurement: association by literature curation

Genes (8):
AGXT2, CAPS, EDA, MDH1, MIA, PGLS, SMO, TKT
